Organism: Homo sapiens
Source: Harmonizome dataset HPO Gene-Disease Associations
Set type: phenotype
Association: gene-phenotype associations by mapping disease genes to disease phenotypes
Measurement: association by data aggregation

Genes (16):
- ELANE (elastase, neutrophil expressed)
- DOCK8 (dedicator of cytokinesis 8)
- RAG1 (recombination activating 1)
- STAT3 (signal transducer and activator of transcription 3)
- ADAM17 (ADAM metallopeptidase domain 17)
- IKBKG (inhibitor of nuclear factor kappa B kinase regulatory subunit gamma)
- PDGFRA (platelet derived growth factor receptor alpha)
- RBM8A (RNA binding motif protein 8A)
- CD247 (CD247 molecule)
- CASP10 (caspase 10)
- ADA (adenosine deaminase)
- CAPN3 (calpain 3)
- DCLRE1C (DNA cross-link repair 1C)
- FASLG (Fas ligand)
- RAG2 (recombination activating 2)
- FAS (Fas cell surface death receptor)

Set: eosinophilia
Link: http://compbio.charite.de/hpoweb/showterm?id=HP:0001880
